Organism: Drosophila melanogaster
Source: FlyBase phenotype annotations (phenotypic class, or the anatomical structure affected)

Genes whose perturbation gives this phenotype (4):
- D (Dichaete): D<87> PMID:11874912
- hh (hedgehog): hh<19> PMID:8951072
- SoxN (SoxNeuro): SoxN<GA1192> PMID:12183372
- vnd (ventral nervous system defective): vnd<D38> PMID:11874912

Phenotype: neuroblast NB6-1
Neuroblast that delaminates in the third wave and generates primary interneurons in every thoracic and abdominal segment and additionally generates a motorneuron in segment T1 (Schmid et al., 1999). In the embryo, one of these cells can be found in each hemisegment from S1-A8 (Birkholz et al., 2013; Urbach et al., 2016). In the larva, it resumes proliferation in segments S3 to A1 (Lacin and Truman, 2016). The neurons that develop from this neuroblast after larval hatching form postembryonic lineage 12 (Lacin and Truman, 2016).
Identifier: FBbt:00001398
Synonyms: lineage 12 neuroblast; lineage NB6-1 neuroblast; NB 12; neuroblast 12; neuroblast NB6-1
Parent terms: is a stage 3 neuroblast; is a segmentally-repeated neuroblast
